microRNA: gga-miR-1b-5p
Species: Gallus gallus
Database: miRDB v6.0
Method: targets predicted by MirTarget, scored from 50 to 100; a score above 80 is most likely real

Predicted targets, score 80 to 90 (44):
- ATP6V1C1 (ATPase H+ transporting V1 subunit C1)
- KDM6A (lysine demethylase 6A)
- NDC80 (NDC80, kinetochore complex component)
- NEK7 (NIMA related kinase 7)
- CSMD3 (CUB and Sushi multiple domains 3)
- DNTT (DNA nucleotidylexotransferase)
- DNAJC10 (DnaJ heat shock protein family (Hsp40) member C10)
- RAB11FIP2 (RAB11 family interacting protein 2)
- MYCN (v-myc avian myelocytomatosis viral oncogene neuroblastoma derived homolog)
- RFNG (RFNG O-fucosylpeptide 3-beta-N-acetylglucosaminyltransferase)
- SGMS2 (sphingomyelin synthase 2)
- TBC1D1 (TBC1 domain family member 1)
- CCDC34 (coiled-coil domain containing 34)
- TANGO2 (transport and golgi organization 2 homolog)
- EHF (ETS homologous factor)
- ZNF507 (zinc finger protein 507)
- AHR1A (aryl hydrocarbon receptor 1 alpha)
- CDC37L1 (cell division cycle 37 like 1)
- C5orf22 (C5orf22)
- RP9 (retinitis pigmentosa 9 (autosomal dominant))
- PHF14 (PHD finger protein 14)
- MSI2 (musashi RNA binding protein 2)
- RARS2 (arginyl-tRNA synthetase 2, mitochondrial)
- SLF1 (SMC5-SMC6 complex localization factor 1)
- SMNDC1 (survival motor neuron domain containing 1)
- PLEKHA8 (pleckstrin homology domain containing A8)
- TMEM161B (transmembrane protein 161B)
- HERC1 (HECT and RLD domain containing E3 ubiquitin protein ligase family member 1)
- SNX16 (sorting nexin 16)
- TAF2 (TATA-box binding protein associated factor 2)
- SPIN1L (spindlin 1 like)
- CUL5 (cullin 5)
- GGH (gamma-glutamyl hydrolase)
- NAA50 (N(alpha)-acetyltransferase 50, NatE catalytic subunit)
- SLMAP (sarcolemma associated protein)
- FGL1A (fibrinogen like 1A)
- ENDOG (endonuclease G)
- CDCP1 (CUB domain containing protein 1)
- KLHL14 (kelch like family member 14)
- NEMP2 (nuclear envelope integral membrane protein 2)
- TMEM231 (transmembrane protein 231)
- MTMR12 (myotubularin related protein 12)
- PCNX4 (pecanex 4)
- SDAD1 (SDA1 domain containing 1)

Predicted targets, score 90 to 100 (6):
BICD1 DAB2IP DUOXA2 HMGCLL1 PPIH RUNX1T1

Transcript models since retired from RefSeq, score 80 or more (55):
- XM_015282776
- XM_015293025
- XM_015282793
- XM_015278932
- XM_015279534
- XM_015278931
- XM_015287913
- XM_015282794
- XM_015284901
- XM_015293030
- XM_015293039
- XM_015297556
- XM_004944220
- XM_015293026
- XM_015296176
- XM_015296171
- XM_015293018
- XM_015293035
- XM_015291515
- XM_015293020
- XM_015275252
- XM_015296178
- XM_015300449
- XM_015274672
- XM_015296170
- XM_015293019
- XM_015282770
- XM_015296172
- XM_015296168
- XM_015275249
- XM_015296183
- XM_015278933
- XM_015278929
- XM_015275250
- XM_015296173
- XM_015293038
- XM_015293033
- XM_015293034
- XM_015276045
- XM_015278928
- XM_015282771
- XM_015293028
- XM_015296180
- XM_015293032
- XM_015293037
- XM_015296182
- XM_015278930
- XM_015296185
- XM_015293022
- XM_015296177
- XM_015293036
- XM_015282360
- XM_015296167
- XM_015293027
- XM_015293023
